Relations of Homo sapiens FUT9 in curated interaction databases, through Pathway Commons

FUT9 interacts with CANX (IntAct/BioGRID) [PMID 28514442]; CD58 (BioGRID) [PMID 26186194]; CLRN1 (IntAct/BioGRID) [PMID 32296183]; FKBP14 (IntAct/BioGRID) [PMID 26186194, 28514442, 33961781]; GOLM1 (IntAct/BioGRID) [PMID 32296183]; HSF2BP (IntAct/BioGRID) [PMID 32296183]; LMF1 (BioGRID) [PMID 26186194]; NECTIN2 (BioGRID) [PMID 26186194]; OS9 (BioGRID) [PMID 26186194]; PRR11 (BioGRID) [PMID 33961781]; TSSK3 (IntAct/BioGRID) [PMID 21988832]; ZDHHC17 (IntAct/BioGRID) [PMID 24705354].